Organism: Homo sapiens
Source: Harmonizome dataset GEO Signatures of Differentially Expressed Genes for Diseases
Set type: disease perturbation
Association: gene-disease associations by differential expression of gene following disease perturbation
Measurement: gene expression by microarray

Increased expression (300):
CDK5R2, ZNF43, SEMA5A, ALDH6A1, MLC1, TST, TPD52, SKP2, ARL1, ATP1A2, VRK1, PLK1, SLC4A2, ALX3, ERICH1, ADGRA3, MYO10, DKFZP547J0410, TMT1A, NACC2, CLDN10, ALOX15, HSPH1, TRIL, NCAM2,
DOLK, GPC5, PTN, FAM149A, LPAR4, SCRG1, INSR, LTK, HEPH, PAFAH1B2, ZFR2, RHOH, FAM107A, ZNF254, ABCA5, PGAM2, LRP4, FAT1, IAPP, SQLE, CASK, STAG1, ID4, PBXIP1, GPM6B,
CSPG5, MT1G, FAM89B, MAU2, SASH1, SGMS1, NXPH2, SOS2, PAEP, ADSL, FEZ2, RPP38, SNTA1, SFRP1, NAT9, LPO, PIGQ, RAD52, PPP1R16B, CALU, MKI67, MEIS2, BAMBI, CD19, SRI,
CYRIA, CDKN2C, NTRK2, RBM15B, WIF1, MRPS14, CYB561, PIK3R3, PAX3, PAX6, NCOA2, AK4, GLRA3, SOX9, TYMS, LYPD3, COL4A4, HIPK1, RBFOX2, MSMO1, SUCO, AP3B1, MED1, AHCYL2, KCNJ3,
NFX1, TEF, GABRA5, ATP1B2, WSCD1, PDLIM7, SCCPDH, JAKMIP1, CADM4, PRKAB1, AGT, LMO3, HSD17B6, EFEMP2, DDI2, BRSK2, NAV3, SFTPD, UTP25, NR1D1, KDM5B, TAB2, SLC17A1, FADS1, KCNN3,
SLC1A4, RAC3, FADS2, ANGEL1, ZNF80, SBNO2, RIDA, ZFP37, PCF11, ACACA, CIRBP, EZR, ADD3, DIO2, COX6A2, ZNF415, ECI1, INHBC, ALDH7A1, C1orf21, NAPG, AXL, FGFR3, MIR9-1HG, ZNF629,
CYP8B1, DDAH2, DZIP1, DGCR5, SLC6A1, PRPF4, CALM1, EFEMP1, ALDH1A1, RGS20, GJA1, MDFIC, POLR1HASP, SELENBP1, CTNS, GLG1, NTSR2, ACOT11, GAS1, GLI2, WASF3, STAB1, PTPRZ1, EHMT2, PSIP1,
ZFX, GATM, THBS1, TCFL5, CKS1B, MAMLD1, CHD3, ARHGAP5, SLC6A4, PEG10, SMARCD3, BAZ2A, ZNF33B, ITGA2B, GLUD1, PDLIM3, CDKL2, MYBPC3, CYC1, FUBP3, DCLRE1A, NFATC4, C5, PUM1, DUSP7,
DDX11, MYO1C, AFDN-DT, PACRG, CBS, SEPTIN11, ITGA7, DRD4, FOXA2, UTRN, HTRA1, SLC12A3, SSR2, TOB1, FYN, SGSM2, HELZ, GOLGA1, HPD, BTF3, GLUD2, ELAVL1, RUNX2, ITGB5, SLC9A7,
AHNAK, GAS2L1, SEL1L3, NNT, POFUT2, PPP1R3C, ALDH2, ZNF428, CPQ, ASIC3, PGAP1, ZEB1, ZNF510, ERCC2, MUC2, QKI, PPFIA2, ZNF710, EFNA2, CAMLG, DDN, LLGL2, CUL7, ZZZ3, FOXG1,
ISG20L2, DCX, ACADSB, PPP6R2, BCR, KIAA0485, POFUT1, MAOA, CXCL5, RND2, ANKRD17, RAPGEF4, DRD1, CCDC6, PAFAH2, GORASP2, COL6A2, EIF2S3, PALLD, AKR7A2, CIC, WDFY3, CDC42EP4, IGSF9B, CNOT4,
PDS5B, TANC2, NEK7, RBBP7, SLC25A40, DLK1, ABCB7, NEK4, BCL2L11, PPP1R8, ANXA4, QRICH1, IQSEC1, ME3, FABP6, KCNA5, CHMP2B, TES, CAT, MEF2D, UROD, DEAF1, RABL3, CD84, ABLIM3

Decreased expression (300):
CARTPT, ATP5ME, ZIC3, NCAPH, NFATC1, IL10RA, FMO3, AAK1, SLPI, IRF2BP1, SELP, PITX1, DEPDC5, ABHD2, RBM4B, GLIPR1, B4GALT5, AMHR2, AMIGO2, ATP11A, OCM2, BRCA1, AGFG1, LILRP2, DHFR,
GRP, ALPP, CHAF1A, GNS, CELA2B, COL7A1, PHLDA2, HAB1, ACP3, KLK3, PAPPA2, PGM5, ADRA1A, ESYT1, HLA-DQB1, RRP8, TFAM, MDM2, BPI, MYCBP, CFD, FLT3LG, IVNS1ABP, PIAS1, ZNF195,
BASP1, CD3E, CSF2RB, MTDH, CACNA1A, ART4, GPR65, SAG, NUDCD3, DOCK2, DNASE1L3, POU1F1, TCTN3, MRE11, TAF7, STATH, TAF1, SLC15A1, ATXN7L1, USP6, JRKL, NPHS1, DDX6, OR7E12P, SOS1,
CDK2, KLK7, CGREF1, NCAPD2, LIPE, SERPINB9, USP20, CTSZ, LAIR1, SNED1, TRPM2, SLC6A7, SP1, OR2H1, GPR161, CYP17A1, STAT1, RPS6KA4, SEMA3D, CENPF, NOX1, SPAG1, APEX1, ADAM12, FUT6,
CHD8, YAP1, TPP2, TBX10, ZNF250, ROCK1, KCNJ8, NPFF, AGGF1, CCL5, NCBP1, SRRD, MSX2, SLC38A6, RIPK1, CERNA1, NKX3-2, PSMB9, ACTB, TSPAN4, ITGB1, TBL2, PHTF1, NAGPA, LOC100506699,
CA5A, HSD11B1, KLHL35, MNAT1, B4GALT4, NFIA, SHBG, SLC61A1, RBM42, SNCG, STXBP5L, ANKRD34C, DSG1, TRAPPC10, TOPBP1, E2F1, WASHC5, CTNNAL1, LZTR1, NECAB3, SLC75A1, APOBEC3B, CYP21A2, EGR1, IFI6,
RPP14, TGM3, MAN1A2, SFI1, ITGA5, AFF3, SLC28A2, CD55, HSP90AA1, NPHP1, S100P, ZFC3H1, EEF1E1, GSTA2, NUMB, JUND, EVI2A, GALNT3, SNRPA1, SRP54, HOXA4, ABCC1, PSME4, MTHFR, S100A2,
HHLA1, AQP7, MX2, PIGA, PNPLA2, CCNT2, NUP93, RBM25, ING1, TCEAL4, ASCL1, ACIN1, RNASE3, PENK, NRGN, SOCS3, ST3GAL6, IGFBP3, RPIA, H2BC5, REL, STC1, MAP3K7, NSMAF, OPRK1,
TDO2, KRT31, PURA, LRP5, ARID1A, CHD1, SNAPC2, AOPEP, MINK1, ALMS1, TDG, GDI1, WWP1, LRP10, RTN1, ING2, HGF, BIRC2, TPMT, TRAM2, SMCP, ADAM23, TSPAN1, XPOT, SELE,
ENPP4, SLC36A1, OLR1, BAAT, GMPS, SMURF1, HPX, CDK1, SLC16A1, ALPK3, STC2, HERC3, PICK1, BMP1, SHMT2, PLAAT4, ADGRE1, ABCD2, HTR7, HIP1, ETV6, H2AC6, TMX1, NPTX2, YTHDC1,
GYG2, GUCA1A, CACNA1D, JRK, CSPG4, PHTF2, SOCS7, SLC26A2, PDE6A, EGR2, RBMS2, S100A4, ADAM19, ATP1A3, TSPYL1, TARBP2, ARAF, TMEM8B, DSP, SYP, PAPOLA, FUT3, DMAC2L, SIK2, DPY19L1,
ADAM5, RDX, ARHGAP4, CUL4A, SDCBP, RUFY3, FOSL2, TBX5, GGT5, EMP3, TRIP6, ABCG1, TIA1, RGS9, TMSB4X, KCTD7, ABCC8, MME, GH2, CEBPG, KIAA0894, IVL, TCERG1, SMPDL3B, YIPF1

Gene list: Rett Syndrome_frontal cortex_GSE6955
Study: GSE6955
Link: http://www.ncbi.nlm.nih.gov/geo/query/acc.cgi?acc=GSE6955
